Organism: Homo sapiens
Source: miEAA, miRPathDB GO Cellular component mature

microRNAs (2):
- hsa-miR-335-3p
- hsa-miR-342-3p

microRNA set: SREBP-SCAP-Insig complex
